Organism: Homo sapiens
Source: LncTarD

Positively regulated targets (2):
- ELF3-AS1 (ELF3 antisense RNA 1): Urinary bladder cancer, transcriptional regulation, cancer progression(+); PMID 30528231
- AC132217.4: Esophagus squamous cell carcinoma, transcriptional regulation, cell metastasis(+); PMID 28823965

Regulator (lncRNA or gene): KLF8 (KLF transcription factor 8)
